GO term: positive regulation of microtubule depolymerization
Species: Arabidopsis thaliana
Database: Gene Ontology annotations
Description: Any process that activates or increases the frequency, rate or extent of microtubule depolymerization.
Identifier: GO:0031117
Synonyms: microtubule destabilization; positive regulation of microtubule disassembly; up regulation of microtubule depolymerization; up-regulation of microtubule depolymerization; upregulation of microtubule depolymerization
Parent terms: is a positive regulation of microtubule polymerization or depolymerization; is a regulation of microtubule depolymerization; is a positive regulation of protein depolymerization; is a positive regulation of supramolecular fiber organization
Regulates: positively regulates microtubule depolymerization
Aspect: biological process
Evidence codes: IDA direct assay; IMP mutant phenotype

Genes annotated directly (2):
- TCTP (translationally controlled tumor protein): acts upstream of or within, IMP PMID:22610367
- PCAP1 (plasma-membrane associated cation-binding protein 1): acts upstream of or within, IDA PMID:22209764 | involved in, IDA PMID:22209764
